# PMC6841741 F2

Organism: Homo sapiens
Source: Enrichr library PFOCR Pathways 2023
Set type: genes read from a pathway figure of a published paper
Resource: https://pfocr.wikipathways.org/

Genes (20):
- AR (androgen receptor)
- CRACR2B (calcium release activated channel regulator 2B)
- DNAH7 (dynein axonemal heavy chain 7)
- DNAH7A
- DNAH7B
- DNAH7C
- GPR75 (G protein-coupled receptor 75)
- GRP (gastrin releasing peptide)
- GTF2H1 (general transcription factor IIH subunit 1)
- KANK3 (KN motif and ankyrin repeat domains 3)
- MT1A (metallothionein 1A)
- PGC (progastricsin)
- RAD23B (RAD23 nucleotide excision repair protein B)
- SELENOW (selenoprotein W)
- SHE (Src homology 2 domain containing E)
- SLC22A10 (solute carrier family 22 member 10 (gene/pseudogene))
- SP5 (Sp5 transcription factor)
- TAFA2 (TAFA chemokine like family member 2)
- TP53 (tumor protein p53)
- USP38 (ubiquitin specific peptidase 38)

Study: PMC6841741
